# ZNF397 (zinc finger protein 397)

Organism: Homo sapiens
Source: ChEA3, GTEx co-expression library
Content: the 300 genes whose expression follows the factor's most closely across GTEx samples

Co-expressed genes (300):
PHC3 TRMT10B ZNF417 CASP8AP2 POLK PTAR1 ZNF322 ZNF234 ZNF81 TAF1 TRMT13 RBM12B STAG2 TSLIG2 THAP6 MTX3 ZNF445 ZNF224 ERCC6L2 DCAF17 WASHC4 ZBTB26 SHPRH ZNF701 ZNF665
ICE2 ZNF791 PHIP DICER1 MLH3 ZNF347 RPL32P3 MKLN1 LRCH3 ZNF354C ZNF852 KIN ZNF644 CWC22 LENG8-AS1 SCAF11 ZNF225 ZNF808 RNPC3 RO60 VPS13C ZNF70 CEP44 U2SURP TRIM56
ZNF621 LATS1 TRIM52 ZNF611 ATP6V1F ZKSCAN8 PHF3 FBXL4 CARF CGGBP1 ARPC5L MED28 SENP7 FPGT PRP4K CEP120 ZBTB37 KLHL28 ZNF333 SNX13 ZNF619 NEK9 BOD1L1 ZNF148 VPS13B
EMSY ZNF699 ZNF678 BCLAF3 LTN1 UBE4A ZSCAN23 MPHOSPH8 ZKSCAN3 EBLN2 ZNF765 ZC3H7A USP34 ANKRA2 ATM ZBTB1 ZNF283 PPIG NIPBL NPHP3 ZNF718 ZNF780A MON2 INVS ZKSCAN7
ZNF785 ZNF24 STAG1 MED23 TAS2R5 ZNF45 INPP5B ZNF227 ATG12 FUBP1 IPO8 ZFX GABPA ZNF280D TRDMT1 ZNF558 RAB3GAP2 OTUB1 ZNF32-AS2 VEZF1 LSM4 ZNF12 FTX NCBP3 ZNF674
MYSM1 SLC35E2A ZNF175 ZNF136 UGDH-AS1 DDX6 CWF19L2 PRIMPOL KRIT1 TRAPPC11 ZEB1-AS1 GLUD1P3 C8orf44 ZNF169 ZNF253 BICRAL ZNF197 SMAD4 ZNF737 ZNF527 HPS3 ZNF594 ZNF708 KLHL9 ZNF585A
NFAT5 MCM3AP ZFP14 ZFP62 ZSCAN30 CAPN7 UHRF2 ATRX KANSL1L ZNF514 RSF1 BIRC6 DDA1 CLCC1 NOL8 TAS2R20 GPALPP1 ZNF573 ASH1L TSTD2 GSN-AS1 MAP3K7 TYW5 TIGD7 ZNF343
WDR5B CPSF6 NSD3 GATAD1 SNRNP48 PIK3CA ICE1 SMCR8 KHNYN RBL2 ZZZ3 EPC2 CREBZF EPC1 MAML1 ARID4B KCNQ1OT1 N4BP2L2 PAK6 PMS2P3 PRDM5 ZNF615 ANKRD49 CDC73 KCTD18
GAS2L1 ZNF354B ZNF620 ZNF182 NEMF PAXIP1-AS2 ZNF572 PCMTD1 ZNF484 ZXDA UFL1 USP8 MANEA-DT PROX2 ZNF512 NUP160 HEMK2 DNAJC13 ZNF292 ZNF623 THOC2 TTC21B PTPA ZNF507 ZSCAN12
ADAMTS9-AS2 SPEN TRIP11 UBR2 TRPM7 XPC MTR ZNF17 ARL17A ZNF841 SOCS4 ATP6V0C ZNF84 SPIN3 ZFYVE26 ZSCAN20 HCG11 ZNF845 BBS10 BAZ1B SRSF10 GUSBP2 WASHC2C SMC5 KATNB1
AP2S1 UTP14C ZNF740 MAVS HELZ MRPL28 SLC7A6OS TCF12 CYB5R5 GFOD3P RBM43 MED12 MED17 CCDC174 HP1BP3 AGO3 FHIP2A OCLM CCNT2 TTC14 RIC1 METTL16 LHX4 NCOR1 CTDSP2
ARF5 FAM133B TOLLIP RAD50 SENP6 ARNT ZNF14 DHFR2 GPATCH2L ZNF564 RAD52 GET3 ZNF383 NAPA UBXN7 E2F5 ZNF654 ZNF260 RNF126 SOS1 RSBN1L RNASEL ZNF37A CEP290 CHD9
